Gene set: ADCY6-DT
Species: Homo sapiens
Database: Enrichr library lncHUB lncRNA Co-Expression
Set type: genes whose expression correlates most with the named gene across public RNA-seq samples
Resource: https://amp.pharm.mssm.edu/lnchub/

Genes (100):
ALKBH7 ANAPC11 ATP5F1D ATP5IF1 ATP5MC1 ATP5MK AURKAIP1 BLOC1S1 BOLA2 BOLA2-SMG1P6 BOLA2B C11orf98 C12orf43 C19orf73 CCDC142 CENPX CHCHD1 CHCHD5 COA3 COA4 COX5B COX6A1 CYB561D2 DNAJC17 DNPH1
DPM3 ECI1 ELOB ENDOG FAM174C FMC1 GFER HDDC3 HINT2 JAGN1 LBHD1 LRTOMT LSMEM2 MAGIX MCAT MCRIP2 METTL26 MPST MRPL12 MRPL23 MRPL38 MRPL41 MRPL53 MRPL57 MRPS26
MRPS34 NAA38 NDUFA2 NDUFA3 NDUFA7 NDUFAF8 NDUFB1 NDUFB10 NDUFB7 NMRAL1 NPRL2 NSMCE1 NTHL1 OCEL1 OXLD1 OXSM PCBD1 PET100 PGP POLR2I POP5 PTRHD1 RASSF7 ROMO1 RPL29
RPP25L SAC3D1 SCAND1 SLC25A10 SLC33A2 SMIM22 SYNE4 TIMM8B TLCD1 TMA7 TMEM141 TMEM223 TMEM256 TMEM258 TRAPPC5 TRPT1 TST UQCC3 UQCC6 UQCR10 UQCR11 UQCRQ ZNF511 ZNHIT1 ZNHIT2
